Organism: Caenorhabditis elegans
Source: WormBase anatomy annotations

Genes expressed here (7):
- hlh-2 (Helix-loop-helix protein hlh-2): WBPaper00006303; WBPaper00047036; WBPaper00062469
- lag-1 (Suppressor of hairless protein homolog): WBPaper00042122
- lag-2 (Protein lag-2): WBPaper00002095
- let-60 (Ras protein let-60): WBPaper00003049
- lin-12 (lin-12/Notch intracellular domain): WBPaper00003203; WBPaper00002277; WBPaper00041920
- nhr-67 (Nuclear hormone receptor family member nhr-67): WBPaper00039839
- sel-8 (Protein lag-3): WBPaper00004207

Structure: Z4.aaa
post-embryonic cell of pedigree Z4.aaa
Identifier: WBbt:0007688
Parent terms: is a Z1.ppx/Z4.aax
